Organism: Aspergillus nidulans FGSC A4
Source: Gene Ontology annotations
Aspect: biological process
Evidence codes: IBA biological aspect of ancestor; IEA electronic annotation

Genes annotated directly (1):
- ANID_20014 (cytochrome c oxidase subunit 1): involved in, IBA; IEA

Genes annotated directly: involved in, IEA (7):
- ANIA_09401 (enoyl-)
- ANIA_05497 (3,4-dihydroxy-2-butanone-4-phosphate synthase RIB3)
- ANIA_00802 (phosphatidate phosphatase PAH1)
- ANIA_04388 (ubiquinol--cytochrome-c reductase subunit 7)
- ANIA_01743 (2-hexaprenyl-6-methoxy-1,4-benzoquinone methyltransferase)
- ANIA_06297 (cytochrome c oxidase assembly protein)
- ANIA_05888 (UDP-N-acetylglucosamine--dolichyl-phosphate N-acetylglucosaminephosphotransferase)

Genes annotated directly: involved in, IBA (5):
- ANIA_04297 (NuoB/complex I 20 kDa subunit family protein)
- ANIA_11251 (NuoB/complex I 20 kDa subunit family protein)
- ANID_20007 (NADH-ubiquinone oxidoreductase subunit 1)
- ANID_20008 (NADH-ubiquinone oxidoreductase subunit 4)
- sdh2 (succinate dehydrogenase iron-sulfur protein subunit SDH2)

Further genes annotated to more specific terms (83):
ANID_20001, pkiA, ANIA_08793, ANIA_07500, pdx1, lbsA, ANIA_11347, ANID_20019, ANID_20018, cox5b, ANIA_01202, gpdA, ANIA_02180, ANIA_02295, ANIA_01193, mcsA, ANIA_03059, aclA, cycA, enoA, ANIA_06077, acoB, ANIA_05300, ANID_20012, ANIA_03223,
ANIA_06499, ANIA_01063, ANIA_05969, hxkA, ANIA_03466, ANIA_05703, ANIA_06708, ANIA_02334, pgkA, ANIA_03467, ANIA_02875, ANIA_05031, ANIA_02999, kgd1, ANIA_04164, ANIA_07629, ANIA_10585, ANIA_06287, ANIA_03922, ANIA_01003, ANIA_00357, ANIA_09403, ANIA_05597, ANIA_02414, ANIA_10553,
ANID_20000, ANIA_02638, ANIA_10973, ANIA_02316, ANIA_05908, ANIA_06717, ANIA_08118, ANIA_08707, rip1, ANIA_07000, ANIA_00943, ANIA_05670, ANIA_04288, ANIA_02583, ANIA_05790, citA, ANIA_02436, acoA, ANID_20002, ANIA_05162, ANIA_08273, ANIA_01888, ANIA_02315, ANID_20005, ANIA_02916,
tpiA, ANIA_00896, ANIA_11303, ANIA_04255, ANIA_07642, ANIA_11499, ANIA_06037, alxA

GO term: aerobic respiration
The enzymatic release of energy from inorganic and organic compounds (especially carbohydrates and fats) which requires oxygen as the terminal electron acceptor.
Identifier: GO:0009060
Parent terms: is a cellular respiration
Child terms with annotated genes: pyruvate decarboxylation to acetyl-CoA (4); glycolytic process (18); tricarboxylic acid cycle (26); oxidative phosphorylation (43); alternative respiration (1); aerobic electron transport chain (36)
